Auditory Processing Disorder, Central
Homo sapiens, Harmonizome dataset DisGeNET Gene-Disease Associations

Link: https://www.disgenet.org/browser/0/1/0/C0751257
Set type: disease
Association: gene-disease associations curated from genetic association studies
Measurement: genetic association by data aggregation from genome-wide association and other genetic association studies

Genes (11):
BCL11A, CNTNAP2, DPYD, ERF, FOXP2, GRIN2A, KCNA2, NRXN1, PTEN, SETBP1, SHANK3
